# intrinsic apoptotic signaling pathway in response to DNA damage

Organism: Macaca mulatta
Source: Gene Ontology annotations
Aspect: biological process
Evidence codes: IBA biological aspect of ancestor; IEA electronic annotation; ISS sequence or structural similarity

The series of molecular signals in which an intracellular signal is conveyed to trigger the apoptotic death of a cell. The pathway is induced by the detection of DNA damage, and ends when the execution phase of apoptosis is triggered.

Genes annotated directly (5):
- BAX (BCL2 associated X, apoptosis regulator): involved in, IBA; ISS
- CASP9 (caspase 9): involved in, IBA; IEA
- CRIP1 (cysteine rich protein 1): involved in, IBA; IEA; ISS
- FNIP2 (folliculin interacting protein 2): involved in, IEA; ISS
- PML (PML nuclear body scaffold): involved in, IEA; IBA

Genes annotated directly: involved in, IEA (10):
IKBKE, HIC1, TOPORS, SFN, CHEK2, MOAP1, EPHA2, E2F1, SIRT1, HTRA2

Genes annotated directly: involved in, IBA (16):
ATM BAK1 BCL2 BCL2A1 BCL2L1 BCL2L10 BCL2L11 BOK CASP2 IER3 LOC114675515 LOC713572 MCL1 PRKDC TNFRSF1B UACA

Further genes annotated to more specific terms (17):
- A0A1D5Q6Q1
- AEN (apoptosis enhancing nuclease)
- BAG6 (BAG cochaperone 6)
- CDIP1 (cell death inducing p53 target 1)
- DDIT4 (DNA damage inducible transcript 4)
- DYRK2 (dual specificity tyrosine phosphorylation regulated kinase 2)
- EP300 (E1A binding protein p300)
- HIPK1 (homeodomain interacting protein kinase 1)
- HIPK2 (homeodomain interacting protein kinase 2)
- PHLDA3 (pleckstrin homology like domain family A member 3)
- PYCARD (PYD and CARD domain containing)
- RPS27L (ribosomal protein S27 like)
- SNW1 (SNW domain containing 1)
- TMEM109 (transmembrane protein 109)
- TP53 (tumor protein p53)
- TP63 (tumor protein p63)
- TP73 (tumor protein p73)

Identifier: GO:0008630
Parent terms: is a DNA damage response; is a intrinsic apoptotic signaling pathway
Child terms with annotated genes: intrinsic apoptotic signaling pathway in response to DNA damage by p53 class mediator (19)
